GO term: phosphoribosylaminoimidazole carboxylase activity
Species: Candida albicans SC5314
Database: Gene Ontology annotations
Description: Catalysis of the reaction: 5-amino-1-(5-phospho-D-ribosyl)imidazole-4-carboxylate + 2 H+ = 5-amino-1-(5-phospho-D-ribosyl)imidazole + CO2.
Identifier: GO:0004638
Parent terms: is a carboxy-lyase activity
Aspect: molecular function
Evidence codes: IBA biological aspect of ancestor; IGI genetic interaction; IMP mutant phenotype; ISS sequence or structural similarity; NAS non-traceable author statement

Genes annotated directly (1):
- ADE2 (phosphoribosylaminoimidazole carboxylase): enables, NAS PMID:6358187; IGI with protein_id:AAA24450, protein_id:AAA24449 PMID:9219341; IGI with SGD:S000005654 PMID:3023819; IMP PMID:3023819; 3 more
